ZUCLOMIPHENE
Homo sapiens, Probes & Drugs

Targets (6):
- SIGMAR1 (sigma receptor chaperone 1): biochemical pActivity 8.3
- IDH1 (isocitrate dehydrogenase (NADP(+)) 1): cellular pActivity 4.37
- KCNH2 (potassium voltage-gated channel subfamily H member 2): biochemical pActivity 6.74
- REP: biochemical pActivity 5.27
- EBP (EBP cholestenol delta-isomerase): biochemical pActivity 8.7
- KCNH6 (potassium voltage-gated channel subfamily H member 6): biochemical pActivity 8.7
